Organism: Homo sapiens
Source: miEAA, miRWalk GO mature

microRNAs (45):
- hsa-miR-1229-3p
- hsa-miR-155-5p
- hsa-let-7a-5p
- hsa-miR-34b-3p
- hsa-miR-222-3p
- hsa-miR-340-5p
- hsa-miR-15a-3p
- hsa-miR-145-5p
- hsa-miR-140-5p
- hsa-miR-221-3p
- hsa-miR-215-5p
- hsa-miR-331-3p
- hsa-miR-214-3p
- hsa-miR-130b-3p
- hsa-let-7f-5p
- hsa-miR-29a-3p
- hsa-miR-505-3p
- hsa-miR-21-5p
- hsa-miR-196a-5p
- hsa-miR-615-3p
- hsa-miR-18a-3p
- hsa-miR-26b-5p
- hsa-miR-126-3p
- hsa-miR-423-5p
- hsa-miR-19b-3p
- hsa-miR-30a-5p
- hsa-miR-484
- hsa-miR-1226-3p
- hsa-miR-429
- hsa-miR-34c-5p
- hsa-miR-128-3p
- hsa-miR-124-3p
- hsa-miR-92a-3p
- hsa-miR-130a-3p
- hsa-miR-192-5p
- hsa-miR-122-5p
- hsa-miR-522-3p
- hsa-miR-744-5p
- hsa-miR-200a-3p
- hsa-miR-374b-5p
- hsa-miR-335-5p
- hsa-miR-34a-5p
- hsa-miR-19a-3p
- hsa-miR-183-5p
- hsa-miR-532-3p

microRNA set: GO0060441 epithelial tube branching involved in lung morphogenesis
